regulation of macrophage chemotaxis
Rattus norvegicus, Gene Ontology annotations

Any process that modulates the rate, frequency or extent of macrophage chemotaxis. Macrophage chemotaxis is the movement of a macrophage in response to an external stimulus.

Identifier: GO:0010758
Parent terms: is a regulation of leukocyte chemotaxis; is a regulation of macrophage migration
Regulates: regulates macrophage chemotaxis
Child terms with annotated genes: positive regulation of macrophage chemotaxis (23); negative regulation of macrophage chemotaxis (6)
Aspect: biological process
Evidence codes: IBA biological aspect of ancestor; ISO sequence orthology; ISS sequence or structural similarity

Genes annotated directly (3):
- Mst1 (macrophage stimulating 1): acts upstream of or within, ISO
- Mtus1 (microtubule associated scaffold protein 1): acts upstream of or within, ISO | involved in, IBA
- Ptk2b (protein tyrosine kinase 2 beta): involved in, ISS; ISO

Further genes annotated to more specific terms (29):
Akirin1, C3ar1, C5, C5ar1, Ccl2, Ccl5, Cmklr1, Csf1, Csf1r, Cx3cl1, Cxcl17, Cyp19a1, Ddt, Il34, Mapk1, Mapk3, Mdk, Mif, Mstn, Ptk2, Ptprj, Rarres2, Slamf1, Slamf8, Stap1,
Thbs1, Tnfsf18, Trem1, Trpv4
